Organism: Homo sapiens
Source: Enrichr library Virus-Host PPI P-HIPSTer 2020
Set type: human proteins that interact, or are predicted to interact, with a virus or viral protein
Resource: http://phipster.org/

Genes (46):
EVL SNRPE SUMO2 STAT3 FBXO11 ARRB2 FASLG SRC MSN ARHGEF11 HSP90AA1 EP300 STAT1 PFAS GRB2 YLPM1 EGFR ENAH PDE4D SRPK2 FMNL1 ARHGEF4 VARS1 DOT1L VCAM1
ESR1 ITGA4 HSP90AB1 FN1 HSPA5 TP53 CDK2 CD8A MEX3C CTNNB1 BAG3 WASF1 GSK3B TRIB3 NPM1 BRCA1 DAAM1 TARS1 DIAPH1 EZR LILRB1

Gene list: Norovirus Hu/GII/10002/2009/VNM protein p48 (gene: POL)
